Organism: Homo sapiens
Source: Gene Ontology annotations
Aspect: biological process
Evidence codes: IDA direct assay

Genes annotated directly (1):
- PRDX5 (peroxiredoxin 5): involved in, IDA PMID:15280035

Further genes annotated to more specific terms (27):
PPARA, ARG2, MTARC2, NQO1, CYP1B1, GCH1, HSP90AA1, NOS1, TLR6, CYP1A1, NOSIP, NOS3, CYB5R3, SPR, POR, CAV1, DDAH1, SLC7A6, SOD3, NOS1AP, ZDHHC21, AKT1, CYGB, MTARC1, NOS2,
CYB5B, CPS1

GO term: reactive nitrogen species metabolic process
The chemical reactions and pathways involving a reactive nitrogen species.
Identifier: GO:2001057
Synonyms: reactive nitrogen species metabolism; RNS metabolic process; RNS metabolism
Parent terms: is a metabolic process
Child terms with annotated genes: nitrate metabolic process (3); nitric oxide metabolic process (27)
